SIT1 (Homo sapiens): relations recorded in MSigDB transcription factor motif sets

SIT1 has its expression controlled by GABPA; GABPB2; LEF1; MAZ; NR3C1; TCF3.